Transcription factor: AT2G20110 (part 1 of 2)
Species: Arabidopsis thaliana
Database: AGRIS AtRegNet

DAP-seq targets, PMID 27203113 (4422):
4CL2, 4CL3, 4CL8, 5-FCL, AAH, AAO3, AAP1, AAP2, AAP5, AAP7, AAT1, ABAP1, ABCA4, ABCA7, ABCB16, ABCB19, ABCB27, ABCC12, ABCC13, ABCG21, ABCG24, ABCG25, ABCG34, ABCG38, ABCG8,
ABCI8, ABF2, ABI1, ABI3, ABO3, ACA10, ACA6, ACBP5, ACC2, ACD6, ACHT3, ACO3, ACR5, ACR8, ACS, ADS1, ADT4, AFP3, AG, AGAL1, AGC2-1, AGD4, AGD5, AGD9, AGF1,
AGK2, AGL102, AGL23, AGL33, AGL34, AGL36, AGL44, AGL46, AGL53, AGL57, AGL62, AGL8, AGL87, AGL90, AGL92, AGL95, AGO10, AGO2, AGO5, AGP12, AGP13, AGP5, AGP6, AHG1, AHL19,
AHP1, AHP2, AIB, AIF1, AIG1, AIG2, AIL6, AILP1, AIR1, AIR9, AL4, AL6, ALD1, ALDH11A3, ALDH2C4, ALDH3H1, ALMT6, ALN, ALPHA-VPE, ALY1, ALY4, AMT1;2, ANAC087, ANL2, ANNAT2,
ANNAT3, AO1, AOX1D, APK, APK1A, APK2B, APL, APO1, APR1, APRL6, APRR4, APRR6, APS2, APT3, ARA-2, ARAC1, ARAC5, ARD3, ARF10, ARF20, ARFB1A, ARFB1C, ARGAH2, ARI3, ARK3,
ARLA1A, ARPN, AS2, ASA2, ASE1, ASG1, ASG5, ASG8, ASHH1, ASL5, AT1G01080, AT1G01320, AT1G02460, AT1G02470, AT1G02650, AT1G02870, AT1G02952, AT1G02965, AT1G03070, AT1G03200, AT1G03210, AT1G03240, AT1G03350, AT1G03660, AT1G03710,
AT1G03810, AT1G03820, AT1G04320, AT1G04570, AT1G04625, AT1G04650, AT1G04790, AT1G04900, AT1G05280, AT1G05370, AT1G05380, AT1G05540, AT1G05710, AT1G05785, AT1G06090, AT1G06640, AT1G06925, AT1G07135, AT1G07190, AT1G07440, AT1G08220, AT1G08230, AT1G09060, AT1G09470, AT1G10300,
AT1G10310, AT1G10380, AT1G10490, AT1G10730, AT1G10750, AT1G10780, AT1G11112, AT1G11362, AT1G11660, AT1G12100, AT1G12120, AT1G12330, AT1G12660, AT1G13195, AT1G13490, AT1G13607, AT1G13720, AT1G13940, AT1G14040, AT1G14450, AT1G14590, AT1G14640, AT1G14686, AT1G14730, AT1G15620,
AT1G16500, AT1G16510, AT1G17255, AT1G17330, AT1G17410, AT1G17744, AT1G17850, AT1G17940, AT1G18120, AT1G18130, AT1G18280, AT1G18470, AT1G18820, AT1G19040, AT1G19230, AT1G19880, AT1G19900, AT1G20070, AT1G20300, AT1G20360, AT1G20370, AT1G20735, AT1G20790, AT1G20795, AT1G20940,
AT1G20990, AT1G21140, AT1G21300, AT1G21440, AT1G21500, AT1G21738, AT1G21830, AT1G21864, AT1G21920, AT1G21928, AT1G22460, AT1G22720, AT1G22767, AT1G23037, AT1G23050, AT1G23300, AT1G23950, AT1G23990, AT1G24062, AT1G24130, AT1G24485, AT1G24577, AT1G25260, AT1G25300, AT1G25480,
AT1G25530, AT1G26270, AT1G26460, AT1G26590, AT1G26620, AT1G26720, AT1G26762, AT1G26799, AT1G26860, AT1G26940, AT1G27120, AT1G27180, AT1G27220, AT1G27530, AT1G27540, AT1G27550, AT1G27560, AT1G27580, AT1G27750, AT1G27860, AT1G28307, AT1G28310, AT1G28465, AT1G28630, AT1G28650,
AT1G29000, AT1G29080, AT1G29120, AT1G29160, AT1G29270, AT1G29640, AT1G29650, AT1G30030, AT1G30200, AT1G30310, AT1G30470, AT1G30700, AT1G30750, AT1G30760, AT1G30780, AT1G30820, AT1G30870, AT1G30935, AT1G30945, AT1G31030, AT1G31040, AT1G31093, AT1G31130, AT1G31163, AT1G31175,
AT1G31258, AT1G31274, AT1G31310, AT1G31319, AT1G31520, AT1G31530, AT1G31540, AT1G31550, AT1G31690, AT1G31710, AT1G31720, AT1G31730, AT1G31750, AT1G31850, AT1G31875, AT1G31983, AT1G31990, AT1G32049, AT1G32260, AT1G32460, AT1G32530, AT1G32570, AT1G32650, AT1G32690, AT1G32710,
AT1G32740, AT1G32763, AT1G32810, AT1G32860, AT1G32880, AT1G32928, AT1G33020, AT1G33050, AT1G33055, AT1G33070, AT1G33080, AT1G33100, AT1G33120, AT1G33180, AT1G33190, AT1G33200, AT1G33300, AT1G33370, AT1G33550, AT1G33670, AT1G33709, AT1G33770, AT1G33780, AT1G33810, AT1G33840,
AT1G33855, AT1G33880, AT1G33930, AT1G33950, AT1G34020, AT1G34240, AT1G34270, AT1G34281, AT1G34300, AT1G34330, AT1G34400, AT1G34470, AT1G34530, AT1G34545, AT1G34570, AT1G34640, AT1G34740, AT1G34770, AT1G35120, AT1G35170, AT1G35183, AT1G35200, AT1G35210, AT1G35220, AT1G35242,
AT1G35333, AT1G35340, AT1G35350, AT1G35360, AT1G35400, AT1G35435, AT1G35461, AT1G35480, AT1G35500, AT1G35510, AT1G35537, AT1G35600, AT1G35614, AT1G35710, AT1G35740, AT1G35760, AT1G35770, AT1G35780, AT1G35820, AT1G35900, AT1G35950, AT1G35960, AT1G36010, AT1G36020, AT1G36060,
AT1G36070, AT1G36078, AT1G36100, AT1G36130, AT1G36140, AT1G36150, AT1G36185, AT1G36190, AT1G36200, AT1G36220, AT1G36300, AT1G36320, AT1G36380, AT1G36485, AT1G36490, AT1G36510, AT1G36570, AT1G36580, AT1G36622, AT1G36650, AT1G36660, AT1G36730, AT1G36732, AT1G36740, AT1G36936,
AT1G36940, AT1G37000, AT1G37010, AT1G37045, AT1G37120, AT1G37162, AT1G37933, AT1G38065, AT1G38140, AT1G38149, AT1G38185, AT1G40099, AT1G41850, AT1G41855, AT1G42190, AT1G42240, AT1G42250, AT1G42300, AT1G42310, AT1G42350, AT1G42420, AT1G42430, AT1G42440, AT1G42480, AT1G42490,
AT1G42520, AT1G42525, AT1G42595, AT1G42700, AT1G42924, AT1G42980, AT1G43000, AT1G43005, AT1G43010, AT1G43020, AT1G43030, AT1G43040, AT1G43070, AT1G43150, AT1G43310, AT1G43320, AT1G43330, AT1G43610, AT1G43660, AT1G43723, AT1G43740, AT1G43765, AT1G43820, AT1G43835, AT1G43845,
AT1G43897, AT1G43900, AT1G43940, AT1G43995, AT1G43997, AT1G44020, AT1G44030, AT1G44075, AT1G44080, AT1G44120, AT1G44130, AT1G44140, AT1G44382, AT1G44510, AT1G44542, AT1G44641, AT1G44707, AT1G44820, AT1G44941, AT1G44960, AT1G44990, AT1G45000, AT1G45010, AT1G45040, AT1G45207,
AT1G45211, AT1G45231, AT1G46192, AT1G47317, AT1G47370, AT1G47380, AT1G47405, AT1G47480, AT1G47485, AT1G47530, AT1G47570, AT1G47640, AT1G47690, AT1G47705, AT1G47730, AT1G47765, AT1G47780, AT1G47830, AT1G47910, AT1G47915, AT1G48010, AT1G48040, AT1G48070, AT1G48195, AT1G48490,
AT1G48610, AT1G48680, AT1G48720, AT1G48750, AT1G48820, AT1G48830, AT1G48860, AT1G48870, AT1G48900, AT1G49000, AT1G49010, AT1G49050, AT1G49140, AT1G49230, AT1G49260, AT1G49310, AT1G49330, AT1G49350, AT1G49390, AT1G49420, AT1G49440, AT1G49450, AT1G49560, AT1G49570, AT1G49715,
AT1G49790, AT1G49930, AT1G49960, AT1G49980, AT1G50325, AT1G50330, AT1G50340, AT1G50410, AT1G50660, AT1G50760, AT1G50870, AT1G50880, AT1G50954, AT1G50970, AT1G51000, AT1G51035, AT1G51172, AT1G51175, AT1G51200, AT1G51210, AT1G51230, AT1G51290, AT1G51300, AT1G51310, AT1G51320,
AT1G51330, AT1G51580, AT1G51610, AT1G51790, AT1G51802, AT1G51805, AT1G51810, AT1G51830, AT1G51840, AT1G51870, AT1G51890, AT1G51970, AT1G51990, AT1G52050, AT1G52110, AT1G52120, AT1G52155, AT1G52191, AT1G52211, AT1G52320, AT1G52343, AT1G52390, AT1G52430, AT1G52450, AT1G52560,
AT1G52600, AT1G52615, AT1G52900, AT1G52905, AT1G52942, AT1G52990, AT1G53010, AT1G53035, AT1G53050, AT1G53210, AT1G53345, AT1G53400, AT1G53420, AT1G53430, AT1G53635, AT1G54385, AT1G54430, AT1G54440, AT1G54445, AT1G54530, AT1G54540, AT1G54670, AT1G54820, AT1G54880, AT1G54955,
AT1G55045, AT1G55207, AT1G55210, AT1G55221, AT1G55280, AT1G55400, AT1G55604, AT1G55700, AT1G56145, AT1G56210, AT1G56220, AT1G56270, AT1G56400, AT1G56415, AT1G56418, AT1G56460, AT1G56480, AT1G56620, AT1G56640, AT1G57600, AT1G57670, AT1G57700, AT1G57740, AT1G57760, AT1G57775,
AT1G57777, AT1G57810, AT1G57850, AT1G58010, AT1G58060, AT1G58070, AT1G58110, AT1G58130, AT1G58235, AT1G58320, AT1G58420, AT1G58460, AT1G58602, AT1G59535, AT1G59675, AT1G59725, AT1G59780, AT1G59920, AT1G59930, AT1G60095, AT1G60110, AT1G60400, AT1G60410, AT1G60480, AT1G60760,
AT1G60890, AT1G61060, AT1G61150, AT1G61160, AT1G61260, AT1G61320, AT1G61330, AT1G61620, AT1G61667, AT1G61688, AT1G61840, AT1G61850, AT1G61890, AT1G62050, AT1G62290, AT1G62305, AT1G62330, AT1G62370, AT1G62520, AT1G62610, AT1G62770, AT1G62790, AT1G62863, AT1G62870, AT1G62970,
AT1G63190, AT1G63205, AT1G63410, AT1G63530, AT1G63560, AT1G63810, AT1G63820, AT1G63840, AT1G64300, AT1G64340, AT1G64405, AT1G64410, AT1G64610, AT1G64625, AT1G64700, AT1G64910, AT1G65486, AT1G65845, AT1G65875, AT1G65920, AT1G65940, AT1G65985, AT1G65990, AT1G66000, AT1G66090,
AT1G66100, AT1G66110, AT1G66130, AT1G66173, AT1G66345, AT1G66450, AT1G66530, AT1G66540, AT1G66630, AT1G66690, AT1G66790, AT1G66900, AT1G67120, AT1G67300, AT1G67325, AT1G67340, AT1G67390, AT1G67420, AT1G67570, AT1G67720, AT1G67760, AT1G67820, AT1G67890, AT1G68110, AT1G68185,
AT1G68220, AT1G68240, AT1G68250, AT1G68280, AT1G68350, AT1G68360, AT1G68390, AT1G68500, AT1G68552, AT1G68710, AT1G69060, AT1G69420, AT1G69550, AT1G69587, AT1G69790, AT1G69860, AT1G69981, AT1G70020, AT1G70080, AT1G70220, AT1G70280, AT1G70400, AT1G70518, AT1G70680, AT1G70750,
AT1G70770, AT1G70900, AT1G70944, AT1G71360, AT1G71700, AT1G71870, AT1G71940, AT1G71950, AT1G71970, AT1G72140, AT1G72180, AT1G72200, AT1G72210, AT1G72250, AT1G72510, AT1G72540, AT1G72640, AT1G72700, AT1G72870, AT1G73020, AT1G73620, AT1G74820, AT1G75150, AT1G75370, AT1G75480,
AT1G75980, AT1G76110, AT1G76240, AT1G76360, AT1G76480, AT1G76600, AT1G76620, AT1G76705, AT1G76800, AT1G76870, AT1G76880, AT1G76980, AT1G76994, AT1G77150, AT1G77260, AT1G77280, AT1G77310, AT1G77525, AT1G77580, AT1G77650, AT1G77730, AT1G77750, AT1G78020, AT1G78250, AT1G78330,
AT1G78355, AT1G78480, AT1G79120, AT1G79130, AT1G79170, AT1G80220, AT1G80450, AT1G80970, AT2G01008, AT2G01023, AT2G01050, AT2G01240, AT2G01250, AT2G01330, AT2G01410, AT2G01667, AT2G01680, AT2G01840, AT2G02205, AT2G02210, AT2G02290, AT2G02440, AT2G02780, AT2G02830, AT2G03080,
AT2G03260, AT2G03350, AT2G03390, AT2G03500, AT2G03510, AT2G03540, AT2G03560, AT2G03570, AT2G03580, AT2G03650, AT2G03700, AT2G03850, AT2G03915, AT2G03920, AT2G03930, AT2G03950, AT2G03955, AT2G03958, AT2G03960, AT2G03972, AT2G04031, AT2G04034, AT2G04035, AT2G04036, AT2G04080,
AT2G04090, AT2G04100, AT2G04110, AT2G04115, AT2G04135, AT2G04170, AT2G04180, AT2G04235, AT2G04250, AT2G04280, AT2G04305, AT2G04360, AT2G04460, AT2G04480, AT2G04540, AT2G04730, AT2G04750, AT2G04790, AT2G04795, AT2G04860, AT2G04865, AT2G04870, AT2G04925, AT2G04930, AT2G04990,
AT2G05030, AT2G05050, AT2G05150, AT2G05160, AT2G05250, AT2G05294, AT2G05310, AT2G05510, AT2G05518, AT2G05540, AT2G05590, AT2G05632, AT2G05645, AT2G05670, AT2G05690, AT2G05740, AT2G05750, AT2G05752, AT2G05753, AT2G05770, AT2G05786, AT2G05812, AT2G05820, AT2G05830, AT2G05845,
AT2G05910, AT2G05914, AT2G06000, AT2G06020, AT2G06095, AT2G06166, AT2G06235, AT2G06260, AT2G06410, AT2G06420, AT2G06540, AT2G06550, AT2G06555, AT2G06580, AT2G06645, AT2G06660, AT2G06750, AT2G06810, AT2G06822, AT2G06845, AT2G06930, AT2G07020, AT2G07030, AT2G07042, AT2G07110,
AT2G07130, AT2G07150, AT2G07155, AT2G07180, AT2G07185, AT2G07212, AT2G07240, AT2G07455, AT2G07470, AT2G07483, AT2G07500, AT2G07510, AT2G07600, AT2G07630, AT2G07640, AT2G07730, AT2G07740, AT2G07789, AT2G07880, AT2G08986, AT2G09795, AT2G09860, AT2G09890, AT2G10020, AT2G10234,
AT2G10256, AT2G10270, AT2G10420, AT2G10450, AT2G10510, AT2G10537, AT2G10550, AT2G10555, AT2G10605, AT2G10608, AT2G10611, AT2G10720, AT2G10830, AT2G10836, AT2G10840, AT2G10850, AT2G10921, AT2G10931, AT2G10940, AT2G10960, AT2G10965, AT2G10970, AT2G11005, AT2G11010, AT2G11030,
AT2G11135, AT2G11150, AT2G11165, AT2G11170, AT2G11271, AT2G11462, AT2G11600, AT2G11610, AT2G11690, AT2G11800, AT2G11820, AT2G11851, AT2G11870, AT2G11880, AT2G11950, AT2G12083, AT2G12100, AT2G12330, AT2G12390, AT2G12400, AT2G12490, AT2G12500, AT2G12557, AT2G12646, AT2G12650,
AT2G12720, AT2G12770, AT2G12935, AT2G12945, AT2G13116, AT2G13140, AT2G13142, AT2G13160, AT2G13190, AT2G13274, AT2G13295, AT2G13363, AT2G13410, AT2G13430, AT2G13431, AT2G13463, AT2G13547, AT2G13590, AT2G13630, AT2G13665, AT2G13690, AT2G13720, AT2G13770, AT2G13850, AT2G13895,
AT2G13920, AT2G13975, AT2G14000, AT2G14045, AT2G14095, AT2G14110, AT2G14140, AT2G14180, AT2G14190, AT2G14247, AT2G14255, AT2G14290, AT2G14350, AT2G14440, AT2G14500, AT2G14520, AT2G14550, AT2G14630, AT2G14760, AT2G14793, AT2G14830, AT2G14840, AT2G14843, AT2G14850, AT2G14880,
AT2G14910, AT2G14930, AT2G14940, AT2G14950, AT2G14990, AT2G15000, AT2G15017, AT2G15060, AT2G15128, AT2G15160, AT2G15220, AT2G15250, AT2G15260, AT2G15270, AT2G15318, AT2G15325, AT2G15345, AT2G15360, AT2G15410, AT2G15420, AT2G15440, AT2G15500, AT2G15555, AT2G15580, AT2G15600,
AT2G15610, AT2G15690, AT2G15740, AT2G15760, AT2G15780, AT2G15830, AT2G15990, AT2G16005, AT2G16015, AT2G16016, AT2G16030, AT2G16050, AT2G16080, AT2G16110, AT2G16190, AT2G16270, AT2G16330, AT2G16340, AT2G16405, AT2G16460, AT2G16490, AT2G16505, AT2G16586, AT2G16620, AT2G16630,
AT2G16660, AT2G16670, AT2G16690, AT2G16710, AT2G16730, AT2G16750, AT2G16835, AT2G16860, AT2G16890, AT2G16900, AT2G16930, AT2G16940, AT2G17000, AT2G17043, AT2G17050, AT2G17055, AT2G17300, AT2G17305, AT2G17410, AT2G17525, AT2G17680, AT2G17723, AT2G17850, AT2G17940, AT2G18042,
AT2G18070, AT2G18090, AT2G18140, AT2G18162, AT2G18220, AT2G18370, AT2G18490, AT2G18530, AT2G18560, AT2G18580, AT2G18630, AT2G18810, AT2G18850, AT2G18890, AT2G18940, AT2G18980, AT2G19010, AT2G19140, AT2G19160, AT2G19300, AT2G19320, AT2G19400, AT2G19440, AT2G19802, AT2G19870,
AT2G19880, AT2G20050, AT2G20080, AT2G20100, AT2G20110, AT2G20210, AT2G20298, AT2G20330, AT2G20410, AT2G20463, AT2G20600, AT2G20613, AT2G20650, AT2G21130, AT2G21340, AT2G21520, AT2G21570, AT2G21655, AT2G21780, AT2G21840, AT2G21850, AT2G21930, AT2G22070, AT2G22160, AT2G22180,
AT2G22600, AT2G22620, AT2G22720, AT2G22807, AT2G22930, AT2G22955, AT2G23020, AT2G23093, AT2G23149, AT2G23160, AT2G23171, AT2G23230, AT2G23300, AT2G23360, AT2G23530, AT2G23673, AT2G23680, AT2G23780, AT2G23820, AT2G23834, AT2G23840, AT2G23860, AT2G23960, AT2G23970, AT2G24030,
AT2G24285, AT2G24330, AT2G24530, AT2G24615, AT2G24670, AT2G24693, AT2G24735, AT2G24761, AT2G24970, AT2G25020, AT2G25030, AT2G25050, AT2G25052, AT2G25185, AT2G25190, AT2G25350, AT2G25370, AT2G25480, AT2G25550, AT2G25590, AT2G25697, AT2G25910, AT2G25950, AT2G26050, AT2G26120,
AT2G26130, AT2G26230, AT2G26240, AT2G26370, AT2G26500, AT2G26680, AT2G26690, AT2G26750, AT2G26810, AT2G27080, AT2G27180, AT2G27240, AT2G27315, AT2G27320, AT2G27340, AT2G27385, AT2G27520, AT2G27775, AT2G28010, AT2G28080, AT2G28085, AT2G28220, AT2G28330, AT2G28370, AT2G28400,
AT2G28401, AT2G28580, AT2G28660, AT2G28780, AT2G28970, AT2G28990, AT2G29060, AT2G29910, AT2G29920, AT2G29970, AT2G30100, AT2G30115, AT2G30120, AT2G30160, AT2G30220, AT2G30600, AT2G30620, AT2G30660, AT2G30670, AT2G30720, AT2G30760, AT2G30780, AT2G30960, AT2G31005, AT2G31050,
AT2G31220, AT2G31240, AT2G31271, AT2G31620, AT2G31862, AT2G31990, AT2G32040, AT2G32310, AT2G32487, AT2G32710, AT2G33006, AT2G33360, AT2G33620, AT2G33760, AT2G33793, AT2G34350, AT2G34590, AT2G34800, AT2G34890, AT2G35250, AT2G35260, AT2G35390, AT2G35680, AT2G35945, AT2G36026,
AT2G36040, AT2G36540, AT2G36560, AT2G36690, AT2G36730, AT2G36815, AT2G37730, AT2G38250, AT2G38255, AT2G38630, AT2G38695, AT2G38890, AT2G38995, AT2G39000, AT2G39210, AT2G39710, AT2G40233, AT2G40430, AT2G40520, AT2G40720, AT2G40760, AT2G40910, AT2G41130, AT2G41233, AT2G41270,
AT2G41410, AT2G41920, AT2G41980, AT2G42100, AT2G42330, AT2G42640, AT2G42660, AT2G42760, AT2G42780, AT2G43120, AT2G43150, AT2G43160, AT2G43371, AT2G43600, AT2G43660, AT2G43871, AT2G44070, AT2G44210, AT2G44250, AT2G44290, AT2G44581, AT2G44930, AT2G44940, AT2G45300, AT2G45630,
AT2G45780, AT2G46000, AT2G46620, AT2G46662, AT2G46780, AT2G46787, AT2G47020, AT2G47150, AT2G47280, AT2G47310, AT2G47360, AT2G48080, AT3G01160, AT3G01326, AT3G01350, AT3G01710, AT3G02250, AT3G02290, AT3G02500, AT3G03000, AT3G03080, AT3G03272, AT3G03510, AT3G03550, AT3G03580,
AT3G03670, AT3G03855, AT3G03980, AT3G04190, AT3G04732, AT3G04850, AT3G04854, AT3G05260, AT3G05950, AT3G05975, AT3G06180, AT3G07270, AT3G07510, AT3G08762, AT3G09140, AT3G09280, AT3G09510, AT3G09735, AT3G09990, AT3G10200, AT3G10530, AT3G10990, AT3G11405, AT3G11415, AT3G11680,
AT3G11760, AT3G11850, AT3G11860, AT3G11880, AT3G11990, AT3G12040, AT3G12050, AT3G12340, AT3G12440, AT3G12460, AT3G12900, AT3G13010, AT3G13160, AT3G13686, AT3G13857, AT3G13980, AT3G14431, AT3G14480, AT3G14517, AT3G14670, AT3G14780, AT3G15220, AT3G15380, AT3G15470, AT3G15480,
AT3G15530, AT3G15536, AT3G15810, AT3G15900, AT3G16020, AT3G16080, AT3G16175, AT3G16660, AT3G16670, AT3G17080, AT3G17130, AT3G17160, AT3G17190, AT3G17225, AT3G17250, AT3G17265, AT3G17340, AT3G17480, AT3G17580, AT3G17680, AT3G17712, AT3G18300, AT3G18330, AT3G18410, AT3G18470,
AT3G18560, AT3G18700, AT3G18770, AT3G19235, AT3G19515, AT3G19520, AT3G20030, AT3G20450, AT3G20590, AT3G20850, AT3G21120, AT3G21465, AT3G21680, AT3G21690, AT3G21960, AT3G21980, AT3G22010, AT3G22050, AT3G22057, AT3G22070, AT3G22072, AT3G22104, AT3G22150, AT3G22232, AT3G22410,
AT3G22436, AT3G22555, AT3G22800, AT3G22961, AT3G22968, AT3G22970, AT3G22980, AT3G23040, AT3G23060, AT3G23160, AT3G23180, AT3G23200, AT3G23300, AT3G23530, AT3G23633, AT3G23650, AT3G23850, AT3G24210, AT3G24460, AT3G24465, AT3G24480, AT3G24506, AT3G24508, AT3G24530, AT3G24615,
AT3G24680, AT3G24760, AT3G24780, AT3G24790, AT3G25080, AT3G25099, AT3G25200, AT3G25210, AT3G25290, AT3G25430, AT3G25480, AT3G25495, AT3G25590, AT3G25610, AT3G25640, AT3G25670, AT3G25680, AT3G25720, AT3G25750, AT3G25810, AT3G25870, AT3G25960, AT3G26000, AT3G26240, AT3G26250,
AT3G26265, AT3G26445, AT3G26511, AT3G26750, AT3G26800, AT3G26860, AT3G27090, AT3G27110, AT3G27150, AT3G27240, AT3G27327, AT3G27329, AT3G27331, AT3G27340, AT3G27360, AT3G27390, AT3G27473, AT3G27520, AT3G27540, AT3G27590, AT3G27610, AT3G27640, AT3G27700, AT3G27800, AT3G27835,
AT3G27880, AT3G27910, AT3G27950, AT3G27965, AT3G27968, AT3G27990, AT3G28020, AT3G28140, AT3G28220, AT3G28321, AT3G28410, AT3G28420, AT3G28440, AT3G28510, AT3G28520, AT3G28540, AT3G28640, AT3G28650, AT3G28670, AT3G28680, AT3G28700, AT3G28720, AT3G28780, AT3G28800, AT3G28850,
AT3G28855, AT3G28865, AT3G28880, AT3G28900, AT3G28918, AT3G28923, AT3G28925, AT3G28940, AT3G28990, AT3G29032, AT3G29033, AT3G29050, AT3G29070, AT3G29075, AT3G29110, AT3G29120, AT3G29150, AT3G29180, AT3G29185, AT3G29220, AT3G29252, AT3G29255, AT3G29265, AT3G29305, AT3G29385,
AT3G29410, AT3G29430, AT3G29431, AT3G29440, AT3G29515, AT3G29560, AT3G29570, AT3G29572, AT3G29580, AT3G29618, AT3G29620, AT3G29630, AT3G29633, AT3G29634, AT3G29636, AT3G29680, AT3G29725, AT3G29771, AT3G29774, AT3G29784, AT3G29785, AT3G29797, AT3G29800, AT3G29805, AT3G30110,
AT3G30122, AT3G30147, AT3G30150, AT3G30170, AT3G30213, AT3G30247, AT3G30250, AT3G30300, AT3G30320, AT3G30380, AT3G30400, AT3G30405, AT3G30418, AT3G30456, AT3G30520, AT3G30540, AT3G30580, AT3G30600, AT3G30685, AT3G30690, AT3G30703, AT3G30705, AT3G30712, AT3G30715, AT3G30740,
AT3G30746, AT3G30751, AT3G30768, AT3G30778, AT3G30803, AT3G30820, AT3G30841, AT3G30848, AT3G30885, AT3G31023, AT3G31320, AT3G31406, AT3G31425, AT3G31460, AT3G31930, AT3G32035, AT3G32040, AT3G32050, AT3G32052, AT3G32130, AT3G32140, AT3G32164, AT3G32168, AT3G32210, AT3G32250,
AT3G32305, AT3G32310, AT3G32391, AT3G32904, AT3G32910, AT3G32914, AT3G32917, AT3G32940, AT3G33055, AT3G33058, AT3G33103, AT3G33148, AT3G33187, AT3G33555, AT3G41979, AT3G42052, AT3G42090, AT3G42115, AT3G42140, AT3G42148, AT3G42160, AT3G42180, AT3G42190, AT3G42240, AT3G42350,
AT3G42390, AT3G42430, AT3G42433, AT3G42535, AT3G42570, AT3G42580, AT3G42630, AT3G42646, AT3G42650, AT3G42717, AT3G42721, AT3G42722, AT3G42770, AT3G42794, AT3G42860, AT3G42870, AT3G42875, AT3G42922, AT3G42945, AT3G43005, AT3G43050, AT3G43090, AT3G43128, AT3G43146, AT3G43175,
AT3G43220, AT3G43240, AT3G43280, AT3G43352, AT3G43355, AT3G43410, AT3G43420, AT3G43430, AT3G43432, AT3G43442, AT3G43444, AT3G43470, AT3G43490, AT3G43546, AT3G43550, AT3G43570, AT3G43573, AT3G43580, AT3G43583, AT3G43623, AT3G43650, AT3G43660, AT3G43670, AT3G43710, AT3G43715,
AT3G43726, AT3G43730, AT3G43740, AT3G43832, AT3G43833, AT3G43840, AT3G43880, AT3G43950, AT3G43960, AT3G43990, AT3G44000, AT3G44030, AT3G44035, AT3G44060, AT3G44070, AT3G44080, AT3G44091, AT3G44093, AT3G44100, AT3G44117, AT3G44160, AT3G44171, AT3G44215, AT3G44220, AT3G44235,
AT3G44245, AT3G44326, AT3G44330, AT3G44450, AT3G44500, AT3G44605, AT3G44640, AT3G44700, AT3G44710, AT3G44713, AT3G44718, AT3G44783, AT3G44805, AT3G44810, AT3G44820, AT3G44830, AT3G44940, AT3G44950, AT3G44970, AT3G44980, AT3G45120, AT3G45180, AT3G45210, AT3G45230, AT3G45245,
AT3G45252, AT3G45260, AT3G45275, AT3G45320, AT3G45530, AT3G45540, AT3G45555, AT3G45570, AT3G45620, AT3G45680, AT3G45770, AT3G45840, AT3G45850, AT3G45920, AT3G46080, AT3G46110, AT3G46360, AT3G46387, AT3G46390, AT3G46470, AT3G46490, AT3G46710, AT3G46901, AT3G46960, AT3G47140,
AT3G47170, AT3G47200, AT3G47240, AT3G47250, AT3G47270, AT3G47280, AT3G47295, AT3G47330, AT3G47530, AT3G47590, AT3G47610, AT3G47920, AT3G48205, AT3G48208, AT3G48209, AT3G48235, AT3G48460, AT3G48515, AT3G48650, AT3G48745, AT3G48790, AT3G48900, AT3G49030, AT3G49040, AT3G49210,
AT3G49230, AT3G49307, AT3G49710, AT3G49910, AT3G49950, AT3G50020, AT3G50022, AT3G50140, AT3G50180, AT3G50250, AT3G50580, AT3G50620, AT3G50651, AT3G50665, AT3G50790, AT3G50910, AT3G51470, AT3G51650, AT3G51670, AT3G51950, AT3G52527, AT3G52530, AT3G52630, AT3G52705, AT3G52765,
AT3G52800, AT3G52920, AT3G52955, AT3G52990, AT3G54070, AT3G54390, AT3G54570, AT3G55190, AT3G55490, AT3G55665, AT3G55670, AT3G55677, AT3G55700, AT3G55820, AT3G55920, AT3G56210, AT3G56230, AT3G56350, AT3G56570, AT3G56720, AT3G56750, AT3G56880, AT3G57000, AT3G57160, AT3G57170,
AT3G57310, AT3G57400, AT3G57450, AT3G57460, AT3G57540, AT3G57680, AT3G57800, AT3G57890, AT3G58035, AT3G58080, AT3G58560, AT3G58676, AT3G58760, AT3G59020, AT3G59070, AT3G59080, AT3G59340, AT3G59430, AT3G59650, AT3G60210, AT3G60238, AT3G60440, AT3G60650, AT3G60710, AT3G60961,
AT3G60972, AT3G60990, AT3G61118, AT3G61260, AT3G61500, AT3G61660, AT3G62000, AT3G62060, AT3G62190, AT3G62200, AT3G62620, AT3G66652, AT4G00005, AT4G00315, AT4G00413, AT4G00420, AT4G00755, AT4G00880, AT4G00890, AT4G00955, AT4G00960, AT4G01020, AT4G01170, AT4G01240, AT4G01516,
AT4G01580, AT4G01700, AT4G01895, AT4G01925, AT4G01960, AT4G01975, AT4G01980, AT4G02300, AT4G02340, AT4G02480, AT4G02487, AT4G02489, AT4G02690, AT4G02830, AT4G02910, AT4G02940, AT4G03113, AT4G03376, AT4G03380, AT4G03420, AT4G03580, AT4G03590, AT4G03635, AT4G03680, AT4G03720
